# MSL complex

Organism: Homo sapiens
Source: Enrichr library Jensen COMPARTMENTS
Set type: proteins located in a subcellular compartment
Resource: http://compartments.jensenlab.org/

Genes (62):
ACTG1, ADH7, ALDH3A2, APRT, CCK, CLDN7, CTDSP2, CTNNBL1, DARS2, DDX50, EMC2, EPGN, FADS1, FSTL1, FUT2, GCG, GFPT1, GGPS1, H4C1, H4C11, H4C12, H4C13, H4C14, H4C15, H4C16,
H4C2, H4C3, H4C4, H4C5, H4C6, H4C8, H4C9, HCCS, HLA-DOB, HS6ST1, HSF4, IAPP, KANSL1, KANSL3, KAT5, KAT8, KMT5A, MCRS1, MORF4L1, MSL2, MSL3, NANP, NELFCD, PIH1D1, PRPF3,
RNF10, SDSL, SMARCA1, SMARCA5, SNORD37, SST, ST6GALNAC1, TENM3, TNNT1, TTC4, U6, UCP3
